negative regulation of polynucleotide adenylyltransferase activity
Mus musculus, Gene Ontology annotations

Any process that stops, prevents or reduces the frequency, rate or extent of polynucleotide adenylyltransferase activity.

Identifier: GO:1904246
Synonyms: down regulation of adenosine triphosphate:ribonucleic acid adenylyltransferase activity; down regulation of AMP polynucleotidylexotransferase activity; down regulation of ATP-polynucleotide adenylyltransferase activity; down regulation of ATP:polynucleotide adenylyltransferase activity; down regulation of ATP:polynucleotidylexotransferase activity; down regulation of NTP polymerase activity
Parent terms: is a negative regulation of catalytic activity; is a regulation of transferase activity
Aspect: biological process
Evidence codes: IMP mutant phenotype

Genes annotated directly (1):
- Zfp36 (zinc finger protein 36): involved in, IMP PMID:22844456
